Organism: Homo sapiens
Source: CellMarker 2.0
Tissue: Bladder
Condition: Bladder Cancer

Marker genes (6):
- ACTA2 (actin alpha 2, smooth muscle): experiment (PMID 34564696)
- FAP (fibroblast activation protein alpha): review (PMID 33268841)
- FN1 (fibronectin 1): experiment (PMID 34564696)
- PDGFRβ: review (PMID 33268841)
- THY1 (Thy-1 cell surface antigen): reported as CD90; review (PMID 33268841)
- TNC (tenascin C): experiment (PMID 34564696)

Cell type: Cancer-associated fibroblast, Bladder, Bladder Cancer
Papers: Advances in bladder cancer biology and therapy. Nature reviews. Cancer 2020 (PMID 33268841) | Tenascin-C expression in the lymph node pre-metastatic niche in muscle-invasive bladder cancer. British journal of cancer 2021 (PMID 34564696)
